Organism: Homo sapiens
Source: Enrichr library DisGeNET
Set type: genes associated with a disease
Resource: https://www.disgenet.org

Genes (37):
ATM, BCL2, BRCA1, BRMS1, CCND1, CISH, CKAP4, COL11A2, DEFB1, EGF, EGFR, ERBB2, ERBB3, ESR1, HPSE, HSPB1, HSPB2, HSPB3, KRT5, LGALS3, MYC, NEK9, NEU1, NEURL1, NME1,
PARP1, PGR, RASSF1, RPE65, S100A1, S100A7, S100B, SET, THOC1, TP53, TP63, UVRAG

Gene list: Comedone
